Organism: Danio rerio
Source: Alliance of Genome Resources disease annotations
Evidence codes: IEA electronic annotation

Associated genes (1):
- krt18a.2 (keratin 18a, tandem duplicate 2): implicated via orthology, IEA based on KRT9 (Hsa)

Disease: epidermolytic palmoplantar keratoderma 1
An epidermolytic palmoplantar keratoderma that has material basis in heterozygous mutation in the KRT9 gene on chromosome 17q12.2.
Identifier: DOID:0070552
Synonyms: epidermolytic palmoplantar keratoderma, Vorner type; Epidermolytic Palmoplantar Keratoderma, with Knuckle Pads; EPPK1; KRT9-RELATED DISORDER; palmoplantar keratoderma, Vorner type
Parent terms: is a autosomal dominant disease; is a epidermolytic palmoplantar keratoderma
